Gene list: brd4
Species: Danio rerio
Database: FishEnrichr library GO Biological Process 2018
Set type: genes annotated to a Gene Ontology biological process

Genes (53):
- tet3 (tet methylcytosine dioxygenase 3)
- ruvbl2 (RuvB-like AAA ATPase 2)
- npm1b (nucleophosmin 1b)
- runx1 (RUNX family transcription factor 1)
- rsf1a (remodeling and spacing factor 1a)
- si:ch211-203b8
- si:dkeyp-118b1
- LOC571865
- ss18 (SS18 subunit of BAF chromatin remodeling complex)
- taf13 (TATA-box binding protein associated factor 13)
- foxd2 (forkhead box D2)
- atf4a (activating transcription factor 4a)
- ruvbl1 (RuvB-like AAA ATPase 1)
- jun (Jun proto-oncogene, AP-1 transcription factor subunit)
- foxa3 (forkhead box A3)
- foxl2a (forkhead box L2a)
- tal2 (T-cell acute lymphocytic leukemia 2)
- si:ch211-59d15
- tada2a (transcriptional adaptor 2A)
- foxd5 (forkhead box D5)
- si:dkey-93h22
- gcfc2 (GC-rich sequence DNA-binding factor 2)
- foxb2 (forkhead box B2)
- nfatc2a (nuclear factor of activated T cells 2a)
- elp3 (elongator acetyltransferase complex subunit 3)
- tet2 (tet methylcytosine dioxygenase 2)
- meox1 (mesenchyme homeobox 1)
- npm1a (nucleophosmin 1a)
- ahr2 (aryl hydrocarbon receptor 2)
- tada2b (transcriptional adaptor 2B)
- jupb (junction plakoglobin b)
- smarcal1 (SWI/SNF related, matrix associated, actin dependent regulator of chromatin, subfamily a-like 1)
- runx3 (RUNX family transcription factor 3)
- rtraf (RNA transcription, translation and transport factor)
- rsf1b
- nfic (nuclear factor I/C)
- si:ch73-386h18
- tet1 (tet methylcytosine dioxygenase 1)
- jupa (junction plakoglobin a)
- nfia (nuclear factor I/A)
- foxd3 (forkhead box D3)
- phip (PHIP subunit of CUL4-Ring ligase complex)
- elp4 (elongator acetyltransferase complex subunit 4)
- tada3l (transcriptional adaptor 3 (NGG1 homolog, yeast)-like)
- foxa2 (forkhead box A2)
- foxa1 (forkhead box A1)
- tal1 (T-cell acute lymphocytic leukemia 1)
- foxd1 (forkhead box D1)
- men1 (multiple endocrine neoplasia I)
- fosb (FosB proto-oncogene, AP-1 transcription factor subunit)
- vgll2a (vestigial-like family member 2a)
- wwp2 (WW domain containing E3 ubiquitin protein ligase 2)
- atad2b (ATPase family AAA domain containing 2B)
